# H3K4me1_G1E-ER4_mm9_2 (part 2 of 3)

Organism: Mus musculus (genes given as human orthologs)
Source: Harmonizome dataset ENCODE Histone Modification Site Profiles
Set type: histone modification site profile
Association: gene-histone modification site profile associations by modification of histone near gene in cell line
Measurement: histone DNA-binding by ChIP-seq

Genes, continued:
GPR68, GPR75, GPR82, GPR84, GPRASP1, GPS1, GPSM3, GPT, GPX3, GPX5, GPX7, GRAMD1A, GRAMD2A, GRAP, GRAP2, GRIK5, GRIN1, GRINA, GRIPAP1, GRK2, GRK4, GRK5, GRN, GRPEL2, GRTP1,
GRWD1, GRXCR2, GSDMA, GSDMD, GSK3B, GSN, GSPT1, GSR, GSTA3, GSTA4, GSTCD, GSTM1, GSTM2, GSTP1, GSTT1, GSTT2, GSTZ1, GTF2A1, GTF2A2, GTF2B, GTF2E1, GTF2H2, GTF2H3, GTF2H4, GTF2H5,
GTF2IRD2, GTF3A, GTF3C1, GTF3C3, GTF3C5, GTF3C6, GTPBP1, GTPBP2, GTPBP3, GTPBP6, GTPBP8, GTSE1, GUCA2A, GUCA2B, GUCY2GP, GUF1, GVINP1, GXYLT1, GYPC, GYS1, GZF1, GZMB, H1-2, H1-3, H1-4,
H1-5, H1-6, H1-8, H2AC11, H2AC12, H2AC14, H2AC15, H2AC20, H2AC21, H2AC6, H2AJ, H2AX, H2AZ2, H2BC11, H2BC12, H2BC14, H2BC15, H2BC21, H2BC6, H2BC9, H3-3B, H3-5, H3C11, H3C4, H3C6,
H4C11, H4C12, H4C16, H4C3, H4C4, H4C6, H4C8, H4C9, HABP4, HACD1, HACD2, HACD3, HACL1, HACL2, HADH, HADHA, HADHB, HAGHL, HAL, HAMP, HARBI1, HARS1, HARS2, HAS1, HAS3,
HASPIN, HAT1, HAUS1, HAUS3, HAUS4, HAUS5, HAUS6, HAUS7, HAUS8, HAVCR2, HAX1, HBE1, HBEGF, HBG2, HBP1, HBZ, HCFC1R1, HCFC2, HCLS1, HCN3, HCRT, HDAC10, HDAC11, HDAC2, HDAC3,
HDAC5, HDAC7, HDC, HDDC2, HDDC3, HDGFL2, HDHD2, HDHD5, HDIP1, HEATR1, HEATR3, HEATR5A, HEATR5B, HEATR6, HEBP1, HECA, HECTD3, HECW1, HEG1, HELB, HELQ, HELZ, HELZ2, HEMK2, HERPUD1,
HERPUD2, HES1, HES2, HES6, HES7, HEXA, HEXD, HEY1, HEY2, HFE, HGD, HGFAC, HGH1, HGS, HGSNAT, HHEX, HIBADH, HIC2, HID1, HIF1A, HIF1AN, HIGD2A, HIKESHI, HINFP, HINT1,
HINT2, HINT3, HIP1R, HIRA, HJURP, HK1, HKDC1, HLA-A, HLA-DMA, HLA-E, HLCS, HLTF, HLX, HMBS, HMCES, HMG20B, HMGB1, HMGB3, HMGCL, HMGCR, HMGN1, HMGN2, HMGXB3, HMGXB4, HMMR,
HMOX1, HMOX2, HNF1A, HNRNPA0, HNRNPA3, HNRNPC, HNRNPD, HNRNPF, HNRNPH1, HNRNPM, HNRNPR, HNRNPUL1, HOMER3, HOMEZ, HOOK2, HOPX, HOTAIR, HOXB13, HOXC10, HOXC4, HOXC6, HOXC8, HOXC9, HOXD1, HP1BP3,
HPDL, HPF1, HPRT1, HPS1, HPS3, HPS4, HPS5, HPS6, HR, HRAS, HRC, HRG, HRH3, HRH4, HROB, HS1BP3, HS3ST6, HSBP1, HSCB, HSD11B2, HSD17B10, HSD17B11, HSD17B12, HSD17B4, HSD17B6,
HSD17B7, HSD17B8, HSDL2, HSF4, HSPA13, HSPA14, HSPA1B, HSPA2, HSPA4, HSPA4L, HSPA9, HSPB2, HSPB3, HSPB6, HSPB9, HSPBAP1, HSPBP1, HTATIP2, HTR2A, HTR2B, HTT, HUS1B, HYAL1, HYCC1, HYI,
HYLS1, HYOU1, HYPK, IAH1, IARS2, ICA1L, ICAM1, ICAM5, ICE2, ICMT, ID3, IDH1, IDH3A, IDH3B, IDI1, IDI2, IDNK, IDUA, IER3, IER3IP1, IER5, IFFO1, IFI27L1, IFIH1, IFIT1,
IFIT2, IFITM1, IFITM10, IFITM2, IFITM3, IFNAR1, IFNGR1, IFT122, IFT172, IFT20, IFT22, IFT25, IFT27, IFT38, IFT43, IFT46, IFT52, IFT54, IFT56, IFT57, IFT70B, IFT74, IFT81, IFT88, IFTAP,
IGBP1, IGFBP4, IGFBP6, IGFLR1, IGFN1, IGHMBP2, IGLL1, IGSF6, IGSF8, IHO1, IK, IKBIP, IKBKB, IKBKE, IKBKG, IKZF2, IKZF4, IKZF5, IL10RB, IL11, IL11RA, IL12RB1, IL13, IL17B, IL17RC,
IL17RE, IL18BP, IL18R1, IL1B, IL1R2, IL20RB, IL21R, IL2RG, IL31, IL33R, IL36R, IL3RA, IL6, IL6ST, IL9R, ILF2, ILF3, ILKAP, IMMP1L, IMMP2L, IMMT, IMP3, IMP4, IMPA1, IMPA2,
IMPDH1, IMPDH2, INAFM1, INCA1, INCENP, INF2, ING2, ING3, ING4, ING5, INHBE, INIP, INKA1, INO80, INO80B, INO80C, INPP5B, INPP5F, INPP5K, INSIG2, INSL6, INSYN2B, INTS1, INTS10, INTS11,
INTS12, INTS14, INTS2, INTS3, INTS4, INTS6L, INTS8, INTS9, INTU, INVS, IP6K2, IPMK, IPO11, IPO13, IPO4, IPO5, IPO8, IPO9, IQCB1, IQCC, IQCE, IQCH, IQCK, IQGAP2, IQGAP3,
IRAG1, IRAK1, IRAK1BP1, IRAK2, IRAK4, IREB2, IRF1, IRF2BPL, IRF7, IRGC, IRGM, IRGQ, ISCU, ISG15, ISLR2, ISOC1, ISOC2, IST1, ISYNA1, ITCH, ITFG1, ITFG2, ITGA10, ITGA2B, ITGA4,
ITGA5, ITGA7, ITGAL, ITGAV, ITGB1BP1, ITGB2, ITGB3, ITGB3BP, ITGB5, ITGB7, ITIH1, ITIH4, ITK, ITM2B, ITM2C, ITPA, ITPK1, ITPKC, ITPR1, ITPR2, ITPR3, ITPRID2, ITPRIP, ITSN1, ITSN2,
IVD, IWS1, IZUMO1, IZUMO4, JADE1, JADE2, JAGN1, JAK3, JKAMP, JMJD4, JMJD7, JMJD8, JOSD1, JOSD2, JPH2, JPT1, JRK, JTB, JUND, KANK3, KANSL1L, KANSL2, KARS1, KAT14, KAT2A,
KAT2B, KAT5, KAT6A, KAT8, KATNA1, KATNAL2, KATNB1, KATNIP, KAZALD1, KBTBD12, KBTBD13, KBTBD2, KBTBD4, KBTBD6, KCMF1, KCNAB3, KCND1, KCNE2, KCNE3, KCNG2, KCNJ13, KCNJ14, KCNK5, KCNK6, KCNN1,
KCNN4, KCNQ1OT1, KCNRG, KCNU1, KCP, KCTD14, KCTD18, KCTD20, KCTD5, KCTD6, KDELR1, KDELR2, KDM1A, KDM1B, KDM2B, KDM3A, KDM4A, KDM4B, KDM4D, KDM5A, KDM5B, KDM6B, KDM8, KDSR, KEAP1,
KEL, KHDC4, KHDRBS1, KHK, KHNYN, KHSRP, KIAA0040, KIAA0232, KIAA0319L, KIAA0513, KIAA0586, KIAA0825, KIAA0930, KIAA1143, KIAA1328, KICS2, KIF13B, KIF15, KIF16B, KIF17, KIF18A, KIF18B, KIF1B, KIF1C, KIF20B,
KIF22, KIF23, KIF2A, KIF2C, KIF3A, KIF3B, KIF5A, KIF7, KIF9, KIFAP3, KIFC2, KISS1R, KIT, KIZ, KLC1, KLC2, KLC4, KLF6, KLHDC1, KLHDC10, KLHDC3, KLHDC4, KLHDC8B, KLHL12, KLHL15,
KLHL17, KLHL18, KLHL2, KLHL20, KLHL24, KLHL25, KLHL26, KLHL27, KLHL28, KLHL36, KLHL42, KLHL6, KLHL7, KLHL9, KLRG1, KMO, KMT5A, KMT5B, KMT5C, KNL1, KNOP1, KNSTRN, KNTC1, KPNA3, KPNA4,
KPNA6, KPTN, KREMEN1, KREMEN2, KRI1, KRTCAP2, KRTCAP3, KTI12, KTN1, KYAT1, L2HGDH, L3HYPDH, L3MBTL2, LACTB, LAG3, LAIR1, LAMB2, LAMC1, LAMP1, LAMP2, LAMTOR1, LAMTOR2, LAMTOR3, LAMTOR4, LAMTOR5,
LANCL1, LAP3, LARP1, LARP4, LARP7, LARS2, LAS1L, LAT2, LATS1, LAYN, LBR, LCA5, LCA5L, LCAT, LCK, LCLAT1, LCMT1, LCOR, LCORL, LDB1, LDHC, LDLR, LDLRAP1, LEAP2, LEMD2,
LEMD3, LENG1, LENG9, LEO1, LETM1, LETM2, LETMD1, LGALS1, LGALS2, LGALS3, LGALS3BP, LGALS7, LGALS8, LGALS9, LGI1, LGMN, LGR6, LHPP, LHX2, LHX9, LIAS, LIG1, LIG3, LIG4, LILRA6,
LILRB3, LIM2, LIMD1, LIMD2, LIME1, LIMK1, LIMK2, LIMS1, LIN37, LIN54, LIN7C, LIN9, LINS1, LIPH, LIPT2, LIX1L, LLGL1, LLGL2, LLPH, LMAN1L, LMAN2, LMAN2L, LMBR1, LMBR1L, LMBRD1,
LMBRD2, LMF1, LMF2, LMLN, LMNB1, LMO4, LMOD3, LMTK2, LNPEP, LNPK, LNX1, LNX2, LOC100129361, LOC100129924, LOC100130301, LOC100130705, LOC100505767, LOC100652824, LOC102288414, LOC648044, LOC728392, LOC730159, LOC81691, LONP1, LPAR2,
LPAR4, LPAR6, LPCAT3, LPCAT4, LPIN1, LPIN2, LPIN3, LPL, LPXN, LRCH3, LRCH4, LRFN4, LRGUK, LRIG1, LRIG2, LRP10, LRP12, LRP6, LRP8, LRPPRC, LRRC10, LRRC14, LRRC15, LRRC17, LRRC28,
LRRC39, LRRC3C, LRRC42, LRRC45, LRRC46, LRRC47, LRRC49, LRRC4C, LRRC56, LRRC59, LRRC73, LRRC75A, LRRC8A, LRRCC1, LRRFIP2, LRRIQ3, LRRN3, LRRN4, LRRN4CL, LRSAM1, LRTOMT, LRWD1, LSM1, LSM10, LSM11,
LSM12, LSM14B, LSM2, LSM3, LSM4, LSM5, LSM6, LSS, LST1, LTA4H, LTB4R, LTB4R2, LTBP1, LTBP3, LTBP4, LTC4S, LTF, LTN1, LTO1, LTV1, LUC7L, LURAP1, LXN, LY6G5C, LY6G6C,
LY6G6D, LY75, LY96, LYN, LYPD8, LYPLA1, LYPLA2, LYRM2, LYRM7, LYRM9, LYSMD1, LYSMD3, LYSMD4, LYST, LYVE1, LZIC, LZTR1, LZTS1, LZTS2, LZTS3, M6PR, MACF1, MACIR, MACROD1, MACROH2A1,
MAD1L1, MAD2L1, MAD2L1BP, MAD2L2, MAEA, MAFA, MAFF, MAFK, MAGEB3, MAGOH, MALT1, MAMDC4, MAML1, MAN1A2, MAN1B1, MAN2A2, MAN2B1, MAN2B2, MAN2C1, MANBA, MANBAL, MANF, MAP1A, MAP1LC3A, MAP1S,
MAP2K1, MAP2K3, MAP2K4, MAP2K7, MAP3K1, MAP3K10, MAP3K11, MAP3K12, MAP3K14, MAP3K19, MAP3K2, MAP3K20, MAP3K3, MAP3K4, MAP3K6, MAP3K7, MAP4, MAP4K1, MAP4K2, MAP4K5, MAP7D1, MAPK1, MAPK11, MAPK14, MAPK3,
MAPK7, MAPK8IP3, MAPKAP1, MAPKAPK3, MAPKAPK5, MAPKBP1, MARCHF2, MARCHF3, MARCHF8, MARCHF9, MARCKS, MARCKSL1, MARK2, MARK3, MARS1, MARS2, MARVELD2, MARVELD3, MAST1, MAST2, MAST3, MASTL, MAT2A, MAT2B, MATCAP1,
MATN1, MAX, MBD2, MBD3, MBD4, MBD6, MBLAC1, MBNL2, MBOAT2, MBOAT4, MBTPS1, MBTPS2, MC2R, MC5R, MCAM, MCAT, MCCC1, MCCC2, MCFD2, MCL1, MCM10, MCM2, MCM3, MCM3AP, MCM5,
MCM6, MCM7, MCM8, MCM9, MCMDC2, MCOLN1, MCPH1, MCRIP1, MCRIP2, MCRS1, MCTP1, MCTS2, MCU, MCUR1, MDC1, MDH1, MDH1B, MDH2, MDK, MDN1, MDP1, ME1, MEA1, MEAF6, MEAK7,
MECP2, MECR, MED1, MED10, MED11, MED12, MED13, MED16, MED17, MED18, MED23, MED24, MED26, MED27, MED28, MED29, MED31, MED6, MED7, MED9, MEF2A, MEF2B, MEGF8, MEIG1, MEIOB,
MEIS1, MELK, MEN1, MEPCE, MERTK, MESD, METAP1, METAP2, METRN, METTL1, METTL13, METTL14, METTL15, METTL16, METTL17, METTL18, METTL21C, METTL22, METTL26, METTL27, METTL3, METTL4, METTL5, METTL6, MEX3D,
MFAP1, MFAP3, MFGE8, MFN1, MFN2, MFSD1, MFSD12, MFSD2B, MGA, MGAT4B, MGMT, MGRN1, MGST3, MIA2, MIB1, MIB2, MICAL1, MICAL3, MICALL1, MICALL2, MICOS10, MICOS13, MICU3, MID1IP1, MIEF1,
MIEF2, MIEN1, MIER1, MIER3, MIF, MIF4GD, MIGA1, MIGA2, MILR1, MIMS1, MIMS2, MINK1, MIP, MIPEP, MIPOL1, MIR103A2, MIR106B, MIR125A, MIR129-1, MIR1306, MIR130B, MIR132, MIR138-2, MIR141, MIR143,
MIR145, MIR146B, MIR148A, MIR15A, MIR16-1, MIR16-2, MIR17HG, MIR185, MIR186, MIR190B, MIR192, MIR193B, MIR194-1, MIR194-2, MIR200C, MIR210, MIR212, MIR215, MIR219A1, MIR22, MIR22HG, MIR23A, MIR24-2, MIR25, MIR27A,
MIR2861, MIR301A, MIR301B, MIR302A, MIR302B, MIR302C, MIR302D, MIR3064, MIR30A, MIR32, MIR330, MIR335, MIR33A, MIR340, MIR345, MIR367, MIR378B, MIR3960, MIR423, MIR424, MIR425, MIR449C, MIR450B, MIR484, MIR486-1,
MIR499A, MIR503, MIR5100, MIR599, MIR7-1, MIR718, MIR760, MIR762, MIR875, MIR9-2, MIR92A1, MIR92B, MIR93, MIR99B, MIRLET7D, MIRLET7E, MIS18A, MIS18BP1, MISO1, MKNK1, MKNK2, MKRN1, MKRN2, MKRN2OS, MKRN3,
MKS1, MLF2, MLH1, MLKL, MLLT1, MLLT10, MLLT11, MLLT6, MLST8, MLXIP, MLYCD, MMAA, MMAB, MMACHC, MMD, MMGT1, MMP11, MMP14, MMP19, MMP21, MMP27, MMRN1, MMS22L, MNMIP1, MNS1,
MOAP1, MOB1A, MOB1B, MOB2, MOB3C, MOBP, MOCOS, MOCS1, MOCS2, MOK, MON1A, MON1B, MON2, MORC3, MORF4L1, MORF4L2, MORN1, MORN2, MORN3, MORN5, MOS, MOSMO, MOV10, MPC1, MPC2,
MPDU1, MPG, MPHOSPH6, MPHOSPH8, MPHOSPH9, MPI, MPIG6B, MPND, MPP2, MPP4, MPP7, MPRIP, MPST, MPV17, MPV17L2, MPZL1, MPZL2, MPZL3, MR1, MRAP, MRFAP1, MRGBP, MRGPRE, MRI1, MRM2,
MRM3, MRNIP, MRO, MROH1, MRPL1, MRPL10, MRPL11, MRPL12, MRPL13, MRPL14, MRPL15, MRPL16, MRPL17, MRPL19, MRPL2, MRPL20, MRPL21, MRPL22, MRPL23, MRPL27, MRPL28, MRPL3, MRPL32, MRPL33, MRPL34,
MRPL35, MRPL36, MRPL37, MRPL38, MRPL39, MRPL40, MRPL41, MRPL42, MRPL43, MRPL44, MRPL45, MRPL46, MRPL47, MRPL48, MRPL50, MRPL53, MRPL54, MRPL55, MRPL58, MRPL9, MRPS10, MRPS11, MRPS12, MRPS14, MRPS15,
MRPS16, MRPS17, MRPS18C, MRPS2, MRPS21, MRPS22, MRPS23, MRPS24, MRPS25, MRPS26, MRPS27, MRPS28, MRPS30, MRPS31, MRPS33, MRPS34, MRPS35, MRPS6, MRPS7, MRPS9, MRRF, MRS2, MRTFA, MRTFB, MS4A2,
MS4A3, MS4A6A, MSANTD1, MSANTD2, MSANTD4, MSH2, MSH3, MSH4, MSH5, MSH6, MSL2, MSMB, MSRB1, MST1R, MSTO1, MT3, MTA1, MTA2, MTARC2, MTBP, MTCH1, MTCH2, MTCL3, MTDH, MTERF1,
MTERF2, MTERF3, MTERF4, MTF1, MTF2, MTFMT, MTFP1, MTG1, MTHFD1L, MTHFD2, MTHFD2L, MTHFR, MTHFS, MTHFSD, MTIF2, MTIF3, MTMR1, MTMR10, MTMR11, MTMR12, MTMR14, MTMR2, MTMR3, MTMR6, MTMR9,
MTNAP1, MTOR, MTPAP, MTR, MTRES1, MTREX, MTRF1, MTRF1L, MTRFR, MTSS1, MTTP, MTUS1, MTX1, MTX2, MTX3, MUC1, MUC13, MUL1, MUM1, MUS81, MUSTN1, MUTYH, MVB12A, MVB12B, MVD,
MVK, MVP, MX2, MXD1, MXD3, MXD4, MXRA8, MYADML2, MYBL1, MYBPC3, MYBPHL, MYCBP, MYCT1, MYD88, MYDGF, MYEF2, MYG1, MYH7B, MYH9, MYL11, MYL12A, MYL12B, MYL4, MYL6, MYL7,
MYLIP, MYLK3, MYO1A, MYO1C, MYO1F, MYO1G, MYO5A, MYO6, MYO7A, MYO9A, MYOM1, MYORG, MYPOP, MZF1, MZT2A, N4BP1, N4BP2L1, NAA10, NAA16, NAA20, NAA25, NAA30, NAA35, NAA38, NAA40,
NAA50, NAA80, NAAA, NAB1, NABP1, NABP2, NACA, NACAD, NACC1, NACC2, NADSYN1, NAE1, NAGA, NAGLU, NAGPA, NAIP, NANOS2, NANP, NANS, NAP1L1, NAP1L4, NAPA, NAPEPLD, NAPG, NAPRT,
NARF, NARS2, NASP, NAT10, NAT14, NAT2, NAT8, NAT9, NATD1, NAXD, NAXE, NBAS, NBEAL1, NBL1, NCAM2, NCAPG, NCAPG2, NCAPH, NCAPH2, NCBP1, NCBP3, NCDN, NCEH1, NCF1, NCF2,
NCK1, NCKAP1, NCKAP1L, NCKAP5L, NCLN, NCOA1, NCOA2, NCOA6, NCOR1, NDC1, NDE1, NDFIP2, NDOR1, NDRG4, NDUFA10, NDUFA12, NDUFA13, NDUFA2, NDUFA5, NDUFA8, NDUFAF1, NDUFAF5, NDUFAF6, NDUFAF7, NDUFAF8,
NDUFB10, NDUFB11, NDUFB2, NDUFB4, NDUFB5, NDUFB6, NDUFB7, NDUFB8, NDUFC1, NDUFC2, NDUFS2, NDUFS3, NDUFS5, NDUFS6, NDUFS7, NDUFS8, NDUFV1, NDUFV3, NECAB3, NECAP1, NECAP2, NECTIN4, NEDD1, NEFH, NEIL1,
NEIL2, NEK1, NEK11, NEK2, NEK3, NEK4, NEK5, NEK6, NEK7, NEK8, NELFB, NELFCD, NELFE, NEMF, NEMP2, NENF, NEPNP, NET1, NEU1, NEU2, NEU3, NEURL1B, NEURL2, NEURL3, NEURL4,
NEUROG2, NF1, NF2, NFAT5, NFATC2IP, NFATC3, NFATC4, NFE2L1, NFIX, NFKB2, NFKBIA, NFKBIB, NFKBIE, NFKBIL1, NFRKB, NFS1, NFU1, NFXL1, NFYB, NFYC, NGDN, NGEF, NGLY1, NHEJ1, NHERF1,
NHERF4, NHLH1, NHLRC4, NHP2, NIBAN3, NICN1, NIF3L1, NIFK, NIN, NINJ1, NINJ2, NINL, NIP7, NIPAL1, NIPAL3, NIPSNAP1, NIPSNAP2, NIPSNAP3B, NISCH, NIT2, NKAIN4, NKAP, NKAPD1, NKAPL, NKG7,
NKIRAS2, NKRF, NKTR, NKX6-3, NLE1, NLGN3, NLK, NLN, NLRC3, NLRC4, NLRP10, NLRP6, NLRX1, NMB, NMD3, NME1, NME2, NME3, NME5, NME6, NME7, NMI, NMNAT1, NMNAT2, NMNAT3,
NMRAL1, NMRK1, NMT2, NMUR1, NOA1, NOB1, NOC3L, NOC4L, NOCT, NOD1, NOD2, NOL10, NOL11, NOL12, NOL4L, NOL6, NOL7, NOL8, NOLC1, NOM1, NONO, NOP10, NOP14, NOP16, NOP56,
NOP58, NOPCHAP1, NOS1AP, NOSIP, NOTCH3, NOXO1, NPAT, NPB, NPC1, NPC1L1, NPEPL1, NPFF, NPHP1, NPL, NPLOC4, NPM1, NPM3, NPPC, NPR1, NPR2, NPRL2, NPTN, NQO1, NQO2, NR1D1,
NR1D2, NR1H2, NR1H3, NR1I3, NR2C1, NR2C2, NR3C1, NR3C2, NR5A1, NR6A1, NRBF2, NRBP1, NRBP2, NRDC, NRDE2, NRF1, NRG4, NRIP1, NRL, NRN1L, NRROS, NRSN2, NRXN2, NSA2, NSD2,
NSF, NSL1, NSMCE1, NSMCE2, NSMCE3, NSMCE4A, NSMF, NSRP1, NSUN3, NSUN4, NSUN5, NT5C, NT5C3A, NT5C3B, NT5DC2, NT5DC3, NT5M, NTAN1, NTAQ1, NTF4, NTHL1, NTMT1, NTN3, NTN4, NTN5,
NUB1, NUBP1, NUBP2, NUBPL, NUCB2, NUDC, NUDCD2, NUDCD3, NUDT1, NUDT13, NUDT14, NUDT15, NUDT16, NUDT16L1, NUDT17, NUDT22, NUDT5, NUDT8, NUF2, NUFIP1, NUMB, NUP107, NUP133, NUP153, NUP155,
NUP160, NUP188, NUP210, NUP214, NUP35, NUP37, NUP42, NUP43, NUP50, NUP85, NUP88, NUP93, NUPR1, NUPR2, NUS1, NUSAP1, NVL, NXN, NXPE2, NXPE3, NXPH4, NXT1, NYAP1, NYNRIN, OASL,
OAT, OAZ2, OAZ3, OBI1, OCA2, OCEL1, ODAD3, ODAD4, ODAPH, ODF2L, OFD1, OGA, OGDH, OGFOD2, OGFOD3, OGFR, OGFRL1, OGG1, OGN, OLA1, OLFM1, OLFML3, OMA1, OOSP1, OOSP2,
OPA1, OPN3, OPRL1, OPTC, OPTN, OR10J1, OR10Z1, OR1D2, OR2AG2, OR2M3, OR2T4, OR2V1, OR2V2, OR4E2, OR51B2, OR51B6, OR51M1, OR52A1, OR5AU1, OR5K2, OR6K2, OR6S1, OR6X1, OR9K2, ORAI1,
ORAI2, ORAI3, ORC1, ORC2, ORC3, ORC5, ORMDL2, OS9, OSBPL1A, OSBPL2, OSBPL7, OSBPL8, OSCP1, OSGEP, OSGEPL1, OSGIN1, OSGIN2, OSM, OSR2, OST4, OSTC, OSTF1, OTOS, OTUB1, OTUD3,
OTUD6B, OTUD7B, OTULIN, OVCA2, OXA1L, OXCT1, OXLD1, OXNAD1, OXSM, P2RX1, P2RX4, P2RX5, P2RX6, P2RY10, P3H1, P4HA1, P4HB, P4HTM, PA2G4, PABPN1L, PACC1, PACRG, PACRGL, PACS1, PACSIN1,
PACSIN2, PACSIN3, PADI3, PADI6, PAF1, PAFAH1B1, PAFAH1B2, PAFAH2, PAG1, PAGR1, PAIP2B, PAK1IP1, PAK2, PAK4, PAK6, PALB2, PALM, PALS2, PAM16, PANK3, PANK4, PANX3, PAOX, PAPOLA, PAPOLG,
PAPSS1, PAPSS2, PAQR3, PAQR4, PAQR6, PAQR7, PARD6A, PARD6B, PARK7, PARL, PARM1, PARN, PARP1, PARP10, PARP11, PARP14, PARP2, PARP3, PARP4, PARP6, PARP9, PARPBP, PARS2, PATL1, PATL2,
PATZ1, PAWR, PAX3, PAX9, PAXBP1, PAXIP1, PAXX, PBK, PBX2, PBX3, PBX4, PBXIP1, PCBD2, PCBP1, PCBP2, PCBP4, PCCA, PCCB, PCDH7, PCDHB16, PCDHB17P, PCED1A, PCF11, PCGF1, PCGF2,
PCGF6, PCID2, PCIF1, PCK2, PCLAF, PCM1, PCMT1, PCMTD1, PCMTD2, PCNX3, PCNX4, PCOLCE, PCP2, PCSK4, PCSK7, PCTP, PCYOX1, PCYOX1L, PCYT1B, PCYT2, PDCD1, PDCD10, PDCD1LG2, PDCD2L, PDCD4,
PDCD5, PDCD6, PDCD6IP, PDCL, PDCL3, PDE12, PDE2A, PDE4A, PDE6B, PDE6H, PDF, PDGFB, PDHA1, PDHA2, PDHB, PDIA2, PDIA3, PDIA4, PDIA6, PDIK1L, PDK1, PDK2, PDK3, PDLIM5, PDP1,
PDP2, PDPK1, PDPR, PDRG1, PDS5A, PDS5B, PDSS1, PDSS2, PDXDC1, PDXK, PDZD2, PDZD7, PDZK1, PEA15, PEBP1, PEDS1, PEF1, PEG3, PEG3-AS1, PELI1, PELI3, PELO, PELP1, PEPD, PER1,
PER2, PER3, PES1, PET100, PET117, PEX10, PEX11A, PEX11G, PEX12, PEX13, PEX14, PEX16, PEX19, PEX2, PEX26, PEX3, PEX5, PEX6, PFDN1, PFDN5, PFDN6, PFKFB1, PFKL, PFKM, PFKP,
PGA5, PGAM2, PGAP2, PGAP3, PGBD1, PGD, PGGHG, PGGT1B, PGK1, PGLS, PGM3, PGPEP1, PGPEP1L, PGRMC1, PGS1, PHACTR4, PHAF1, PHAX, PHB1, PHC1, PHC3, PHETA1, PHETA2, PHF1, PHF12,
PHF14, PHF2, PHF20, PHF21A, PHF24, PHF3, PHF8, PHIP, PHKA1, PHKA2, PHKB, PHKG1, PHKG2, PHLDB1, PHLPP1, PHOSPHO2, PHPT1, PHRF1, PHTF1, PHYH, PHYHD1, PHYHIP, PI16, PI4K2A, PI4K2B,
PI4KA, PI4KB, PIANP, PIAS1, PIAS2, PIAS3, PIAS4, PIBF1, PICALM, PICK1, PIDD1, PIERCE2, PIEZO1, PIGB, PIGC, PIGF, PIGG, PIGH, PIGM, PIGO, PIGQ, PIGR, PIGS, PIGT, PIGU,
PIGX, PIGY, PIH1D1, PIH1D2, PIK3C2A, PIK3CB, PIK3CD, PIK3CG, PIK3IP1, PIK3R2, PIK3R4, PIK3R6, PIKFYVE, PILRB, PIM2, PIN4, PINK1, PINLYP, PINX1, PIP4K2B, PIP4P1, PIP4P2, PITHD1, PITPNA, PITPNB,
PITPNM1, PITRM1, PITX3, PIWIL4, PJA2, PJVK, PKD1, PKD1L3, PKIG, PKLR, PKMYT1, PKN3, PKNOX1, PKP2, PKP4, PLA1A, PLA2G10, PLA2G12A, PLA2G15, PLA2G1B, PLA2G3, PLA2G4C, PLA2G5, PLA2G6, PLA2R1,
PLAA, PLAC1, PLAT, PLAUR, PLBD2, PLCB2, PLCB3, PLCD4, PLCG1, PLD3, PLEC, PLEKHA6, PLEKHA8, PLEKHB1, PLEKHB2, PLEKHG2, PLEKHG3, PLEKHG5, PLEKHH3, PLEKHM1, PLEKHM2, PLEKHM3, PLEKHO1, PLEKHO2, PLEKHS1,
PLET1, PLGRKT, PLIN4, PLIN5, PLK1, PLK3, PLK4, PLOD1, PLOD3, PLP2, PLPBP, PLPP1, PLPP5, PLPP7, PLRG1, PLSCR2, PLSCR3, PLSCR5, PLTP, PLVAP, PLXDC1, PLXNA1, PLXNA3, PLXNB3, PLXND1,
PMEL, PMM1, PMPCA, PMPCB, PNISR, PNKP, PNLDC1, PNN, PNO1, PNPLA2, PNPLA6, PNPLA7, PNPLA8, PNPT1, PNRC1, POC1A, POC5, POFUT2, POFUT3, POGLUT1, POGLUT2, POLB, POLD1, POLD2, POLD3,
POLD4, POLDIP2, POLE, POLE2, POLE3, POLE4, POLG2, POLI, POLK, POLL, POLM, POLN, POLQ, POLR1B, POLR1C, POLR1E, POLR1F, POLR1G, POLR1H, POLR1HASP, POLR2B, POLR2C, POLR2D, POLR2E, POLR2F,
POLR2H, POLR2I, POLR2J, POLR2M, POLR3A, POLR3B, POLR3C, POLR3D, POLR3F, POLR3GL, POLR3H, POLR3K, POLRMT, POM121, POM121L2, POMGNT1, POMK, POMP, POMT1, POMT2, PON2, POP1, POP4, POP5, POP7,
POPDC2, PORCN, POT1, POU2F2, POU4F1, PPA1, PPAN, PPARD, PPARGC1B, PPCDC, PPCS, PPDPF, PPFIA3, PPFIA4, PPHLN1, PPIA, PPIB, PPID, PPIE, PPIF, PPIG, PPIH, PPIL1, PPIL2, PPIL3,
PPIL4, PPIL6, PPM1B, PPM1D, PPM1F, PPM1G, PPM1J, PPM1K, PPM1M, PPOX, PPP1CA, PPP1CB, PPP1CC, PPP1R11, PPP1R12A, PPP1R12B, PPP1R13L, PPP1R14A, PPP1R16A, PPP1R18, PPP1R21, PPP1R27, PPP1R36, PPP1R37, PPP1R3E,
PPP1R3F, PPP1R42, PPP1R7, PPP1R8, PPP2CA, PPP2R1A, PPP2R3C, PPP2R5B, PPP2R5C, PPP2R5D, PPP3CB, PPP3R1, PPP4R1, PPP4R2, PPP4R3A, PPP6R1, PPP6R2, PPP6R3, PPRC1, PPT1, PPT2, PPTC7, PPY, PQBP1, PRADC1,
PRAF2, PRAMEF8, PRC1, PRCC, PRDM10, PRDM11, PRDM15, PRDM2, PRDM4, PRDM9, PRDX1, PRDX2, PRDX3, PRDX4, PRDX5, PREB, PRELID1, PRELID3A, PRELP, PREP, PRG2, PRG3, PRIM1, PRIM2, PRKAB2,
PRKACA, PRKACB, PRKAG1, PRKAR1A, PRKCD, PRKCI, PRKCSH, PRKD2, PRKN, PRKRA, PRKRIP1, PRKX, PRMT1, PRMT2IP, PRMT3, PRMT5, PRMT6, PRMT9, PROCA1, PROCR, PRODH, PROKR1, PRORP, PROS1, PRP4K,
PRPF19, PRPF3, PRPF38A, PRPF38B, PRPF39, PRPF4, PRPF40B, PRPF8, PRPS1, PRPS2, PRPSAP1, PRPSAP2, PRR12, PRR13, PRR14, PRR14L, PRR15L, PRR19, PRR29, PRR3, PRR7, PRRC2A, PRRC2B, PRRC2C, PRRG2,
PRRT1, PRRT2, PRRT3, PRSS16, PRSS33, PRSS42P, PRSS57, PRSS8, PRTN3, PRX, PRXL2B, PRXL2C, PSAT1, PSD, PSD3, PSEN2, PSIP1, PSMA1, PSMA3, PSMA4, PSMA5, PSMA6, PSMB1, PSMB10, PSMB11,
PSMB2, PSMB3, PSMB4, PSMB5, PSMB6, PSMB7, PSMB9, PSMC1, PSMC3IP, PSMC4, PSMC5, PSMD11, PSMD12, PSMD13, PSMD2, PSMD3, PSMD5, PSMD6, PSMD8, PSMD9, PSME1, PSME3, PSME4, PSMG1, PSMG4,
PSORS1C2, PSPC1, PSPH, PSPN, PSTK, PTAR1, PTBP2, PTCD1, PTCD2, PTCH2, PTDSS1, PTER, PTGDR2, PTGER1, PTGER4, PTGES2, PTGES3, PTGES3L, PTGIR, PTGR2, PTH2, PTK2, PTK2B, PTK6, PTOV1,
PTPA, PTPMT1, PTPN1, PTPN18, PTPN22, PTPN23, PTPN4, PTPN6, PTPN7, PTPN9, PTPRA, PTPRCAP, PTPRH, PTPRU, PTPRVP, PTRH1, PTRHD1, PTS, PTTG1, PTTG1IP, PTX4, PUF60, PUM1, PUM2, PUM3,
PURA, PURB, PURG, PUS1, PUS10, PUS3, PUS7, PUS7L, PUSL1, PVT1, PWP1, PWP2, PWWP2A, PXK, PXMP2, PXMP4, PXN, PYCARD, PYCR1, PYCR2, PYCR3, PYGB, PYGO2, PYROXD1, PYROXD2,
PYURF, QARS, QDPR, QKI, QNG1, QPCTL, QRICH2, QRSL1, QSER1, QSOX2, QTGAL, QTRT1, QTRT2, R3HCC1, R3HCC1L, R3HDM2, R3HDM4, RAB10, RAB11FIP2, RAB11FIP3, RAB13, RAB14, RAB19, RAB1B, RAB21,
RAB24, RAB25, RAB26, RAB27A, RAB27B, RAB28, RAB2A, RAB31, RAB33B, RAB34, RAB3A, RAB3B, RAB3D, RAB3GAP1, RAB3GAP2, RAB3IP, RAB40B, RAB44, RAB4A, RAB4B, RAB5A, RAB5B, RAB5C, RAB8B, RABAC1
